mitotic metaphase chromosome recapture
Candidozyma auris, Gene Ontology annotations

A mechanism to recapture 'lost' chromosomes (chromosomes which have become detached from the spindle) during metaphase of mitotic chromosome segregation. Chromosomes with unattached kinetochores are migrated along (non polar) spindle microtubules to the mitotic spindle pole body by a combination of microtubule depolymerisation and 'kinetochore sliding' (migration of the chromosome along the microtubule). The chromosome subsequently migrates along the polar spindle microtubule to the metaphase plate.

Identifier: GO:1990942
Synonyms: kinetochore retrieval; metaphase chromosome retrieval to the spindle pole body; microtubule sliding involved in kinetochore retrieval; microtubule sliding involved in metaphase chromosome retrieval to the spindle pole body; microtubule sliding involved in sister kinetochore recapture; sister kinetochore recapture
Parent terms: is a chromosome localization; part of mitotic metaphase chromosome alignment
Aspect: biological process
Evidence codes: IEA electronic annotation

Genes annotated directly (2):
- B9J08_004970: acts upstream of or within, IEA
- B9J08_003034: acts upstream of or within, IEA
